Golgi cisterna
Aspergillus nidulans FGSC A4, Gene Ontology annotations

Any of the thin, flattened membrane-bounded compartments that form the central portion of the Golgi complex.

Identifier: GO:0031985
Synonyms: Golgi apparatus cisterna
Parent terms: is a Golgi apparatus subcompartment; part of Golgi stack
Child terms with annotated genes: Golgi cis cisterna (13); Golgi trans cisterna (1); Golgi medial cisterna (4); Golgi cisterna membrane (4)
Aspect: cellular component
Evidence codes: IDA direct assay

Genes annotated directly (3):
- tlgB (syntaxin-like protein tlgB): located in, IDA PMID:23714354
- ANIA_05915 (protein retrieval receptor): located in, IDA PMID:23714354
- ANIA_04281 (Rab family GTPase ypt1): located in, IDA PMID:23714354

Further genes annotated to more specific terms (19):
- ANIA_01620 (glycosyltransferase family 32 protein)
- ANIA_11141 (glucose N-acetyltransferase)
- ANIA_08809 (Hid1 family protein)
- ANIA_05347 (metal cation transporter MSC2)
- ANIA_10265 (ANP1/MMN9/VAN1 family protein)
- ANIA_01076 (Zn(2+) transporter ZRG17)
- ANIA_03841 (putative phosphoinositide phosphatase (Sac1))
- ANIA_02626 (glycosyltransferase family 32 protein)
- ANIA_03692 (rhomboid family protein)
- ANIA_10313 (Got1 family protein)
- ANIA_07672 (mannosyltransferase complex subunit MNN9)
- ANIA_04716 (glycosyltransferase family 32 protein)
- ANIA_05705 (GOLPH3/VPS74 family protein)
- ANIA_01969 (putative alpha-1,6-mannosyltransferase subunit)
- ANIA_04395 (ANP1/MMN9/VAN1 family protein)
- ANIA_01229 (putative vesicle transport v-SNARE protein Gos1)
- ANIA_07562 (putative alpha-1,6-mannosyltransferase subunit)
- ANIA_08986 (uncharacterized protein)
- ANIA_07534 (glycosyltransferase family 32 protein)
